non-Langerhans-cell histiocytosis
Homo sapiens, Rat Genome Database disease ontology annotations

A histiocytosis that is characterized by the accumulation of histiocytes that do not meet the phenotypic criteria for the diagnosis of Langerhans cells.

Identifier: DOID:4330
Synonyms: Xanthoma Disseminatum
Parent terms: is a histiocytosis
Child terms with annotated genes: hemophagocytic lymphohistiocytosis (17); Niemann-Pick disease (11); sea-blue histiocytosis (1); Sinus Histiocytosis (2)
Evidence codes: IAGP association of genotype and phenotype

Genes annotated directly (2):
- PRF1 (perforin 1): IAGP PMID:11179007
- RAB27A (RAB27A, member RAS oncogene family): IAGP PMID:12531900

Further genes annotated to more specific terms (29):
- STX11 (syntaxin 11)
- IL33R (interleukin 33 receptor)
- ELP1 (elongator acetyltransferase complex subunit 1)
- APOE (apolipoprotein E)
- STXBP2 (syntaxin binding protein 2)
- ABL1 (ABL proto-oncogene 1, non-receptor tyrosine kinase)
- SLC29A3 (solute carrier family 29 member 3)
- STAT3 (signal transducer and activator of transcription 3)
- ABCB7 (ATP binding cassette subfamily B member 7)
- NPC1 (NPC intracellular cholesterol transporter 1)
- HAVCR2 (hepatitis A virus cellular receptor 2)
- CDC42 (cell division cycle 42)
- ITPR1 (inositol 1,4,5-trisphosphate receptor type 1)
- RANBP2 (RAN binding protein 2)
- MLPH (melanophilin)
- IDO1 (indoleamine 2,3-dioxygenase 1)
- JAK2 (Janus kinase 2)
- LIPA (lipase A, lysosomal acid type)
- NPC2 (NPC intracellular cholesterol transporter 2)
- LOC130005193
- UNC13D (unc-13 homolog D)
- NRAS (NRAS proto-oncogene, GTPase)
- RC3H1 (ring finger and CCCH-type domains 1)
- COL5A2 (collagen type V alpha 2 chain)
- MYO5A (myosin VA)
- CD163 (CD163 molecule)
- IL33 (interleukin 33)
- IL18 (interleukin 18)
- SMPD1 (sphingomyelin phosphodiesterase 1)
